Fat-mast cell
Homo sapiens, Harmonizome dataset Tabula Sapiens Gene-Cell Associations

mast cell from fat associated with CL_0000097 (Tabula Sapiens)

Set type: cell type
Association: gene-cell type associations by differential expression of gene across cell types
Measurement: gene expression by RNA-seq

Genes (100):
- PRPS2 (phosphoribosyl pyrophosphate synthetase 2)
- AKR1B1 (aldo-keto reductase family 1 member B)
- CLIC3 (CLIC family member 3)
- FDX1 (ferredoxin 1)
- HOPX (HOP homeobox)
- MDH1 (malate dehydrogenase 1)
- FTL (ferritin light chain)
- BNIP3 (BCL2 interacting protein 3)
- CHCHD10 (coiled-coil-helix-coiled-coil-helix domain containing 10)
- MSRA (methionine sulfoxide reductase A)
- CTSD (cathepsin D)
- ACVR2B (activin A receptor type 2B)
- PHPT1 (phosphohistidine phosphatase 1)
- ECHS1 (enoyl-CoA hydratase, short chain 1)
- COX7B (cytochrome c oxidase subunit 7B)
- CYSTM1 (cysteine rich transmembrane module containing 1)
- NPM3 (nucleophosmin/nucleoplasmin 3)
- TYROBP (transmembrane immune signaling adaptor TYROBP)
- TIMM8B (translocase of inner mitochondrial membrane 8 homolog B)
- EIF1AY (eukaryotic translation initiation factor 1A Y-linked)
- UQCR10 (ubiquinol-cytochrome c reductase, complex III subunit X)
- NQO2 (N-ribosyldihydronicotinamide:quinone dehydrogenase 2)
- FCER1G (Fc epsilon receptor Ig)
- HPGD (15-hydroxyprostaglandin dehydrogenase)
- BOLA3 (bolA family member 3)
- HLA-DPA1 (major histocompatibility complex, class II, DP alpha 1)
- ANXA1 (annexin A1)
- ETFB (electron transfer flavoprotein subunit beta)
- TUBA1A (tubulin alpha 1a)
- TPI1 (triosephosphate isomerase 1)
- CTSC (cathepsin C)
- ALOX5AP (arachidonate 5-lipoxygenase activating protein)
- FAM162A (family with sequence similarity 162 member A)
- MPC2 (mitochondrial pyruvate carrier 2)
- SYTL3 (synaptotagmin like 3)
- GLRX (glutaredoxin)
- NDUFB5 (NADH:ubiquinone oxidoreductase subunit B5)
- NDUFAF5 (NADH:ubiquinone oxidoreductase complex assembly factor 5)
- PEBP1 (phosphatidylethanolamine binding protein 1)
- LAMTOR5 (late endosomal/lysosomal adaptor, MAPK and MTOR activator 5)
- COX6B1 (cytochrome c oxidase subunit 6B1)
- VCL (vinculin)
- TMEM14B (transmembrane protein 14B)
- NDUFA13 (NADH:ubiquinone oxidoreductase subunit A13)
- FAM107B (family with sequence similarity 107 member B)
- STARD3NL (STARD3 N-terminal like)
- NDUFB2 (NADH:ubiquinone oxidoreductase subunit B2)
- SLIRP (SRA stem-loop interacting RNA binding protein)
- COX8A (cytochrome c oxidase subunit 8A)
- LDHA (lactate dehydrogenase A)
- CD83 (CD83 molecule)
- STMN1 (stathmin 1)
- KIFAP3 (kinesin associated protein 3)
- ENO1 (enolase 1)
- SLC25A3 (solute carrier family 25 member 3)
- NDUFS2 (NADH:ubiquinone oxidoreductase core subunit S2)
- ACAA1 (acetyl-CoA acyltransferase 1)
- NDUFA5 (NADH:ubiquinone oxidoreductase subunit A5)
- NDUFA6 (NADH:ubiquinone oxidoreductase subunit A6)
- COX7C (cytochrome c oxidase subunit 7C)
- KIAA1549 (KIAA1549)
- PMEPA1 (prostate transmembrane protein, androgen induced 1)
- CCL4L2 (C-C motif chemokine ligand 4 like 2)
- NDUFS5 (NADH:ubiquinone oxidoreductase subunit S5)
- NDUFB9 (NADH:ubiquinone oxidoreductase subunit B9)
- LRFN4 (leucine rich repeat and fibronectin type III domain containing 4)
- RAB38 (RAB38, member RAS oncogene family)
- DSTN (destrin, actin depolymerizing factor)
- GSTP1 (glutathione S-transferase pi 1)
- HSPA1A (heat shock protein family A (Hsp70) member 1A)
- SLC25A5 (solute carrier family 25 member 5)
- HSPE1 (heat shock protein family E (Hsp10) member 1)
- SLC16A3 (solute carrier family 16 member 3)
- KLRB1 (killer cell lectin like receptor B1)
- UQCRH (ubiquinol-cytochrome c reductase hinge protein)
- DCXR (dicarbonyl and L-xylulose reductase)
- MYL6 (myosin light chain 6)
- S100A4 (S100 calcium binding protein A4)
- SEC11C (SEC11 homolog C, signal peptidase complex subunit)
- TIMM13 (translocase of inner mitochondrial membrane 13)
- NDUFA1 (NADH:ubiquinone oxidoreductase subunit A1)
- YWHAE (tyrosine 3-monooxygenase/tryptophan 5-monooxygenase activation protein epsilon)
- NDUFA2 (NADH:ubiquinone oxidoreductase subunit A2)
- LAPTM4A (lysosomal protein transmembrane 4 alpha)
- KIAA0040 (KIAA0040)
- DYNLT1 (dynein light chain Tctex-type 1)
- CD38 (CD38 molecule)
- COX6A1 (cytochrome c oxidase subunit 6A1)
- ERH (ERH mRNA splicing and mitosis factor)
- STRAP (serine/threonine kinase receptor associated protein)
- ECH1 (enoyl-CoA hydratase 1)
- DYNLL1 (dynein light chain LC8-type 1)
- UQCR11 (ubiquinol-cytochrome c reductase, complex III subunit XI)
- KLRF1 (killer cell lectin like receptor F1)
- NDUFA11 (NADH:ubiquinone oxidoreductase subunit A11)
- NDUFV3 (NADH:ubiquinone oxidoreductase subunit V3)
- PRDX1 (peroxiredoxin 1)
- FCMR (Fc mu receptor)
- TPSAB1 (tryptase alpha/beta 1)
- MT2A (metallothionein 2A)
